Organism: Mus musculus
Source: UniBind robust binding sites (part 1 of 4)
Method: ChIP-seq peaks with a well-placed motif match, within 1000 bases of a transcription start site; from most of the collection's experiments

Genes with a site, most supported first (9935):
Atp6v1h, ENSMUSG00000102706, Gm19026, Pcmtd1, ENSMUSG00000097797, Sntg1, Adhfe1, Mybl1, Vcpip1, Gm39590, Sgk3, Snhg6, Cops5, Cspp1, Arfgef1, Cpa6, Ncoa2, Terf1, 4930444P10Rik, Rpl7, Ube2w, Gm38342, Eloc, D030040B21Rik, Gm28065,
Tram2, Gm28287, Gm16327, Kcnq5, ENSMUSG00000102766, B3gat2, Smap1, Sdhaf4, ENSMUSG00000102495, Fam135a, Gm37580, Phf3, Prim2, 1700001G17Rik, Gm37905, Bag2, Zfp451, Gm28631, Dst, ENSMUSG00000103001, Ptpn18, ENSMUSG00000100280, ENSMUSG00000101223, Prss39, Amer3,
ENSMUSG00000045815, Gm38336, Fam168b, Plekhb2, Gm33222, ENSMUSG00000104201, Gm38049, Hs6st1, Uggt1, Kansl3, Cox5b, Gm33533, Zap70, Inpp4a, ENSMUSG00000102231, Unc50, Coa5, Mgat4a, Tsga10, Gm26805, Mrpl30, Mitd1, Txndc9, Eif5b, Gm5099,
Aff3, Lonrf2, Tbc1d8, Rnf149, ENSMUSG00000102471, Slc9a2, Slc67a2, ENSMUSG00000041878, Tgfbrap1, AI597479, Fhl2, Nck2, Poglut2, Bivm, Cavin2, ENSMUSG00000101702, Nabp1, Rps27a-ps1, Nemp2, Mfsd6, Hibch, Akap19, Ormdl1, Pms1, Gm28778,
Asnsd1, Gm28551, Asdurf, Stk17b, Hspd1, Hspe1, Mob4, Mars2, ENSMUSG00000100372, Satb2, ENSMUSG00000087022, Sgo2a, Aox3, Aox4, Bzw1, Ndufb3, Hycc2, Cflar, Tmem237, ENSMUSG00000097573, Als2, Fzd7, Gm973, Nop58, Fam117b,
Ica1l, Cyp20a1, Raph1, Pard3b, Nrp2, Zdbf2, ENSMUSG00000087561, ENSMUSG00000092705, ENSMUSG00000086836, Gm28981, Creb1, Mettl21a, Gm28982, Idh1, Rpe, Kansl1l, Gm25832, Lancl1, ENSMUSG00000101387, Ikzf2, Spag16, Atic, Fn1, Apol7d, ENSMUSG00000093956,
ENSMUSG00000093843, Tmem169, Pecr, Rpl37a, Igfbp2, Igfbp5, Arpc2, Aamp, Pnkd, Catip, Slc11a1, Ctdsp1, Zfp142, Bcs1l, ENSMUSG00000093155, Rnf25, Stk36, Cdk5r2, Mir375, Cnppd1, Retreg2, Abcb6, A630095N17Rik, Dnajb2, Gm28294,
Resp18, Dnpep, Des, Speg, Chpf, Tmem198, Obsl1, Stk11ip, Epha4, Gm28386, Ap1s3, Wdfy1, ENSMUSG00000104497, Mrpl44, Serpine2, Gm28071, 2310015K22Rik, Cul3, Dock10, Gm47791, Gm28942, Agfg1, ENSMUSG00000093782, ENSMUSG00000101784, Gm47969,
Krtap28-13, Ccl20, Sphkap, Trip12, Slc16a14, A630001G21Rik, Mir8096, Cab39, Gm28884, 2810459M11Rik, ENSMUSG00000087538, B3gnt7, Gm28626, ENSMUSG00000091806, Nucleolin, ENSMUSG00000073627, Ptma, Pde6d, Cops7b, Dis3l2, Ecel1, Prss56, Efhd1, Efhd1os, Gigyf2,
Ngef, Neu2, Atg16l1, Usp40, Dnajb3, Hjurp, Agap1, Gbx2, Cops8, Gm36970, Rab17, Rbm44, Ramp1, ENSMUSG00000083064, Scly, Gm17090, Klhl30, Erfe, ENSMUSG00000100253, Per2, Ift54, Asb1, Hdac4, Otos, ENSMUSG00000101995,
Dusp28, Rnpepl1, 5033417F24Rik, Gpr35, Aqp12, Mab21l4, Sned1, Pask, Ppp1r7, Ano7, Hdlbp, Septin2, Sept2, Stk25, Gm28536, Bok, Ing5, D2hgdh, Pdcd1, Slco4c1, Panct2, Macir, Gm53038, Gin1, Ppip5k2,
Pam, Cdh20, Rnf152, Gm17634, Tnfrsf11a, ENSMUSG00000089206, Bcl2, Serpinb8, Dsel, Clasp1, Gm28466, Tfcp2l1, Gli2, Inhbb, Gm27184, Tmem185b, Epb41l5, Ptpn4, Tmem37, Dbi, 3110009E18Rik, En1, ENSMUSG00000101386, Gm29347, Insig2,
Gm37174, Ccdc93, Htr5b, Actr3, Lypd1, Nckap5, Tmem163, Ccnt2, 2900009J06Rik, Ubxn4, Mcm6, Dars1, ENSMUSG00000100257, Yod1, Eif2d, Rassf5, ENSMUSG00000102055, Slc26a9, Gm38067, Slc45a3, Gm29103, Slc60a1, Cdk18, Gm29629, Lemd1,
Blacat1, Klhdc8a, Nuak2, Gm15849, Dstyk, Nfasc, Gm22609, Lrrn2, Mdm4, Gm29257, Pik3c2b, Ppp1r15b, Gm26616, Etnk2, Snrpe, Zbed6, Zc3h11a, Atp2b4, Optc, Gm1627, Btg2, Gm38140, Adora1, Myog, Tmem183a,
Cyb5r1, Adipor1, Klhl12, Gm37935, Rabif, Kdm5b, Syt2, Gm26783, ENSMUSG00000077846, Lgr6, ENSMUSG00000097988, Ptpn7, Ptprv, Arl8a, Gpr37l1, Rnpep, Lmod1, Ipo9, Gm37333, Nav1, ENSMUSG00000054412, Csrp1, Lad1, Tnnt2, Pkp1,
Tmem9, Ascl5, Kif21b, Gm15850, Gm26568, Inava, Gpr25, Gm26781, Kif14, ENSMUSG00000097113, Nek7, 4933436E23Rik, Zbtb41, Uchl5, Ro60, Gm29170, Rgs2, Ivns1abp, ENSMUSG00000100954, Niban1, 1700025G04Rik, Gm38238, Tsen15, Colgalt2, Rgl1,
Gm15479, ENSMUSG00000080950, Arpc5, Nmnat2, Lamc2, ENSMUSG00000079138, Lamc1, Gm46246, Dhx9, Rgs8, Rnasel, C230024C17Rik, Gm28512, Glul, Teddm2, Mir8114, Gm29441, Gm29282, Gm9530, Stx6, BC034090, Acbd6, Lhx4, Gm37089, Qsox1,
Tor1aip1, Tor1aip2, Fam20b, Brinp2, Cop1, Mrps14, Gm36975, Rabgap1l, Zbtb37, Gas5, Gm26224, Ankrd45, Suco, Pigc, Gm38304, Dnm3, ENSMUSG00000066752, Mettl13, Scyl3, Ccdc181, Nme7, Blzf1, Atp1b1, Gm32391, 4930568G15Rik,
Sft2d2, Tiprl, Gm38190, Gpr161, Gm38210, Creg1, Pou2f1, Gm26665, Gm7626, Gm37923, Styxl2, Mael, ENSMUSG00000091393, Tada1, ENSMUSG00000103400, Pogk, Aldh9a1, Lrrc52, Rxrg, Lmx1a, Pbx1, Hsd17b7, 3110045C21Rik, Ddr2, Uap1,
Gm37748, Uhmk1, 4930500M09Rik, Atf6, ENSMUSG00000053925, Dusp12, Gm26620, ENSMUSG00000099119, Cfap126, Ndufs2, Adamts4, Ppox, Usp21, Ufc1, ENSMUSG00000103983, Klhdc9, Usf1, Tstd1, Alyref2, ENSMUSG00000091993, ENSMUSG00000094668, Nhlh1, Dcaf8, Pea15a, Igsf8,
Igsf9, Tagln2, Dusp23, Grem2, Fh1, Opn3, Chml, Exo1, ENSMUSG00000103367, Adss2, Cox20, ENSMUSG00000086350, Gm16564, Smyd3, Sccpdh, Ahctf1, ENSMUSG00000073486, Cdc42bpa, ENSMUSG00000103636, Coq8a, Psen2, Itpkb, ENSMUSG00000055676, Stum, Parp1,
Mixl1, Acbd3, Gm38293, Sde2, Tmem63a, Gm37431, Nvl, Cnih4, Wdr26, Gm16547, Lbr, Enah, Srp9, Trp53bp2, ENSMUSG00000073482, Capn8, Gm37542, Aida, Brox, Mia3, Taf1a, Hhipl2, Rab3gap2, 9630028B13Rik, Slc30a10,
Gm2061, Rrp15, ENSMUSG00000097784, Gm55759, 9330162B11Rik, Kctd3, Kcnk2, ENSMUSG00000104507, Gm37422, Rps6kc1, Angel2, Vash2, Gm31373, Flvcr1, ENSMUSG00000097845, Batf3, Atf3, D730003I15Rik, Pacc1, Ppp2r5a, ENSMUSG00000103114, Ints7, Dtl, Lpgat1, Nek2,
Gm38037, Slc30a1, 1700034H15Rik, ENSMUSG00000097416, Mir3473c, Traf5, Gm26879, Rcor3, Gm38360, Sertad4, Gm15867, Utp25, A130010J15Rik, G0s2, Lamb3, Cd46, Cr1l, Ppp1r14c, Mthfd1l, Akap12, Zbtb2, Rmnd1, Dcph1, Fbxo5, Mtrf1l,
Rgs17, Gm21321, Lrp11, Pcmt1, Nup43, Lats1, Katna1, Ppil4, Ginm1, Zc3h12d, Ust, Sash1, Samd5, Gm6150, Shprh, Utrn, Plagl1, ENSMUSG00000098635, Ltv1, Phactr2, Adat2, Pex3, Aig1, ENSMUSG00000019865, Vta1,
Txlnb, Gm20655, Heca, Abracl, Nhsl1, Arfgef3, Gm32926, Gm4922, Perp, Tnfaip3, Ifngr1, Pex7, Map3k5, Bclaf1, ENSMUSG00000069713, Rps2-ps3, Myb, ENSMUSG00000110967, Hbs1l, Sgk1, Stx7, Gm15271, Ccn2, Enpp1, Mir6905,
Arg1, ENSMUSG00000112758, Epb41l2, Arhgap18, Ptprk, Echdc1, ENSMUSG00000110830, Cenpw, Trmt11, Hey2, Rnf217, Nkain2, Rwdd1, Gm48045, Calhm6, Tspyl1, Tspyl4, Fyn, Traf3ip2, Gm16364, Rev3l, Traf3ip2os1, Slc60a2b, ENSMUSG00000097890, Slc16a10,
Gtf3c6, ENSMUSG00000065870, Snord3a, Amd1, Ddo, Wasf1, Cdc40, Gpr6, Fig4, Ak9, Mical1, Smpd2, Ppil6, Cd164, ENSMUSG00000090708, 5730435O14Rik, Armc2, 1700016J18Rik, Afg1l, Snx3, Ostm1, ENSMUSG00000086434, ENSMUSG00000111171, Sobp, 9030612E09Rik,
Qrsl1, Rtn4ip1, Crybg1, ENSMUSG00000075162, Atg5, Hace1, D030045P18Rik, Sim1, Nus1, Slc35f1, ENSMUSG00000112376, Asf1a, Mcm9, Tbc1d32, Gja1, Hsf2, 4930467K11Rik, Serinc1, Pkib, Smpdl3a, LOC100504180, Gcc2, Lims1, Ranbp2, Sh3rf3,
ENSMUSG00000055958, Septin10, Sowahc, P4ha1, Mcu, ENSMUSG00000071280, Dnajb12, Ddit4, Spock2, Mir6906, Chst3, Psap, ENSMUSG00000112592, Gm36750, Pldi, Gm20625, Sgpl1, Prf1, Pald1, Eif4ebp2, Npffr1, Ppa1, Sar1a, ENSMUSG00000112581, Col13a1,
Fam241b, Mir7662, Tacr2, Kifbp, ENSMUSG00000105203, Ddx21, Gm47257, Ddx50, Stox1, Dna2, Hnrnph3, Pbld2, Gm16143, Sirt1, ENSMUSG00000048185, Ctnna3, Egr2, Ado, ENSMUSG00000112619, Gm16212, Cabcoco1, Rhobtb1, A930033H14Rik, Gm40685, Ank3,
ENSMUSG00000112729, Ccdc6, Cisd1, Ipmk, Zwint, Gnaz, Rsph14, Bcr, Specc1l, Gm48158, Snrpd3, Gucd1, Ggt5, ENSMUSG00000055872, Susd2, Cabin1, Mif, Derl3, Smarcb1, Mmp11, Chchd10, ENSMUSG00000082234, Mir678, Gm16240, Pcnt,
Lss, ENSMUSG00000085468, ENSMUSG00000112773, Slc19a1, Col18a1, Slx9, Pttg1ip, Sumo3, Ube2g2, Krtap10-33, Krtap10-28, ENSMUSG00000112864, Krtap10-30, Krtap10-34, Krtap10-31, Trpm2, Cfap410, Pfkl, Aire, Icosl, ENSMUSG00000112662, Gatd3a, Trappc10, Agpat3, Gm47992,
Mir7659, ENSMUSG00000112641, Rrp1, Cstb, ENSMUSG00000089533, ENSMUSG00000112224, Hacl2, Tektl1, Mier2, Tpgs1, Cdc34, Bsg, Gm25794, Rnf126, Fstl3, Gm48495, Mir6910, Plppr3, Kiss1r, R3hdm4, Wdr18, Tmem259, ENSMUSG00000095615, Cnn2, Abca7,
Polr2e, Gpx4, Sbno2, Stk11, Cbarp, Atp5f1d, Cirbp, Fam174c, Efna2, Pwwp3a, Gamt, Dazap1, Mir6911, Gm15122, Apc2, Gm15124, Gm15123, Gm47793, Mex3d, Tcf3, Atp8b3, Rexo1, Klf16, Gm29093, Abhd17a,
Adat3, Scamp4, Gm49322, Csnk1g2, Btbd2, Mknk2, Sf3a2, Plekhj1, Sppl2b, Lsm7, Lmnb2, Gng7, Thop1, Map2k2, Pias4, Eef2, Dapk3, ENSMUSG00000085779, Matk, Apba3, Mrpl54, Mir3057, Pip5k1c, ENSMUSG00000090230, Tbxa2r,
Mfsd12, Fzr1, Gm48551, Smim44, Smim24, Nfic, Gm16105, Ncln, ENSMUSG00000076228, Gm16106, Gna15, Gm47697, Gna11, Tle6, Sirt6, Ankrd24, Gm4924, Nfyb, Gm47073, Txnrd1, Gm38560, Eid3, Chst11, Slc41a2, Nopchap1,
Aldh1l2, Appl2, ENSMUSG00000111514, Polr3b, ENSMUSG00000097309, Ric8b, Fhl4, Tmem263, Mterf2, Cry1, Abtb3, Pwp1, Prdm4, Ascl4, ENSMUSG00000112613, Rtcb, Fbxo7, ENSMUSG00000097692, Timp3, Hsp90b1, Ttc41, ENSMUSG00000092686, Gm16270, Gm16280, Ascl1,
Washc3, Dram1, Gnptab, Chpt1, Mybpc1, Arl1, Gm4925, Slc5a8, Nr1h4, Bltp3b, Ikbip, Apaf1, Slc25a3, Tmpo, Cdk17, Mir7688, Amdhd1, Ccdc38, Snrpf, 4933408J17Rik, Usp44, Nr2c1, Ndufa12, Tmcc3, Cep83,
Cep83os, Plxnc1, Socs2, 5730420D15Rik, Ube2n, Btg1, Ccer1, Poc1b, Gm48884, Dusp6, Kitl, Cep290, Tmtc3, Ccdc59, Mettl25, Myf5, Ppp1r12a, Nav3, E2f7, Gm48851, Nap1l1, Phlda1, 4933440J02Rik, Gm30262, Atxn7l3b,
ENSMUSG00000097185, Rab21, ENSMUSG00000112301, Ptprr, Kcnmb4, Kcnmb4os2, Rab3ip, ENSMUSG00000112627, Gm5781, Best3, ENSMUSG00000112242, Frs2, Yeats4, Gm48772, Cpsf6, Gm9002, ENSMUSG00000096357, Nup107, Saxo6, Dyrk2, Cand1, Llph, 9230105E05Rik, Hmga2, ENSMUSG00000112716,
Msrb3, ENSMUSG00000086522, Lemd3, Gm10741, Tbc1d30, D930020B18Rik, Srgap1, Rxylt1, Avpr1a, Ppm1h, Mir8104, Mirlet7i, ENSMUSG00000112237, Mon2, Tafa2, Atp23, Gm30539, Ctdsp2, Mir546, Avil, Tsfm, Marchf9, B4galnt1, Slc26a10, Kif5a,
Mars1, Arhgap9, Inhbe, Gm23819, Nxph4, Gm16229, Nab2, ENSMUSG00000040195, ENSMUSG00000087163, Zbtb39, ENSMUSG00000112446, Naca, Atp5f1b, ENSMUSG00000111947, Snord59a, Baz2a, Gls2, Stat2, Pan2, Cnpy2, Cs, Mir6914, Gm17201, Rnf41, Gm26347,
Smarcc2, Mir6916, Erbb3, Ikzf4, Suox, Cdk2, Pym1, Gm47093, Tmem198b, Gdf11, Cd63, Bloc1s1, Gm25494, Drg1, Patz1, Pik3ip1, Gm12592, Limk2, Rnf185, 8430429K09Rik, Pla2g3, Smtn, Morc2a, Tug1, Tcn2,
Gal3st1, Sec14l3, Mtfp1, Tbc1d10a, Castor1, Lif, Gm11032, Thoc5, Ap1b1, Gm24958, ENSMUSG00000104880, Gas2l1, Ewsr1, Rhbdd3, Kremen1, Znrf3, Mrps24, Urgcp, Ube2d-ps, Dbnl, Pgam2, Aebp1, Myl7, Npc1l1, Ddx56,
Tmed4, Ogdh, Zmiz2, Ppia, H2az2, Gm24313, ENSMUSG00000065686, Tns3, Hus1, Gm11992, Sun3, Upp1, Vwc2, Ikzf1, ENSMUSG00000085652, Cobl, Sec61g, Actr2, Slc1a4, Gm12034, Vps54, Ugp2, Gm12043, Wdpcp, Mdh1,
Otx1, Ehbp1, ENSMUSG00000092626, Commd1b, Commd1, Cct4, ENSMUSG00000085665, Usp34, Sanbr, Pus10, Pex13, Rel, Papolg, ENSMUSG00000084769, ENSMUSG00000085167, Vrk2, ENSMUSG00000068314, Pnpt1, Ccdc88a, Rps27a, Clhc1, Fem1al, Eml6, Sptbn1, Gm8098,
Acyp2, Asb3, Erlec1, Stc2, Bod1, 4930524B15Rik, Nsg2, Snrnp25, Rhbdf1, Nprl3, Sh3pxd2b, Ubtd2, Stk10, Efcab9, Npm1, Ranbp17, Gabrp, Spdl1, Pank3, Fbll1, Wwc1, Mat2b, Nudcd2, Hmmr, Pttg1,
Slu7, ENSMUSG00000082614, Pwwp2a, Ttc1, Clint1, Sox30, Adam19, Cyfip2, Itk, Trim7, Cdk2ap1rt, Mgat1, ENSMUSG00000069890, Cnot6, Mapk9, Rasgef1c, Tbc1d9b, Mrnip, Mir6919, Gm26542, Canx, Cby3, Mir804, Rufy1, Grm6,
Zfp354b, Zfp354a, ENSMUSG00000081296, Clk4, Msantd5l, Phykpl, Hnrnpab, Nhp2, Rmnd5b, Sec24a, Jade2, Cdkl3, ENSMUSG00000108218, Gm12206, Skp1, Vdac1, Gm12208, Gm12209, Fstl4, Hspa4, Zcchc10, Aff4, Uqcrq, Gm12212, Septin8,
Kif3a, A430108G06Rik, Rad50, Mir7671, Irf1, Slc22a5, Slc22a21, Fnip1, Cdc42se2, Lyrm7os, Lyrm7, Hint1, Gpx3, Tnip1, Slc36a1, Atox1, Mir7652, Glra1, Gm24253, ENSMUSG00000084169, Mfap3, Fam114a2, 4933424L21Rik, Sap30l, 2010001A14Rik,
Hand1, Larp1, Gm12247, Zfp672, ENSMUSG00000087347, Sh3bp5l, 2810021J22Rik, Gm12256, Zfp39, ENSMUSG00000086063, Btnl10, H2bc27, Trim17, H2ac25, H2bc26, H3f4, Trim11, 2310058D17Rik, ENSMUSG00000072902, Obscn, Mrpl55, 2610507I01Rik, Arf1, Wnt9a, ENSMUSG00000093572,
Snap47, Jmjd4, Zfp867, Mprip, Pld6, Flcn, ENSMUSG00000087249, Cops3, Gm12714, Pemt, 4930412M03Rik, Rai1, Srebf1, ENSMUSG00000098349, Tom1l2, Drc3, Alkbh5, Llgl1, Mief2, Mir5100, Shmt1, Dhrs7b, Natd1, Map2k3, Map2k3os,
Aldh3a1, Slc47a2, Slc47a1, Gm45605, Rnf112, Mapk7, B9d1, ENSMUSG00000060808, Epn2, Sack1g, Adora2b, Trpv2, Lrrc75a, Mmgt2, ENSMUSG00000084020, Gm27194, ENSMUSG00000086674, Trim16, Cdrt4os1, ENSMUSG00000085532, Cox10, ENSMUSG00000087497, Gm12290, Hs3st3a1, Elac2,
Myocd, Map2k4, Zkscan6, Tmem220, Adprm, Sco1, Rcvrn, Glp2r, Usp43, ENSMUSG00000055134, Stx8, Cfap52, C78197, Ntn1, Pik3r5, Ndel1, Slc25a35, Pfas, Ctc1, Borcs6, ENSMUSG00000072809, Tmem107, Vamp2, Per1, Alox12b,
Kcnab3os, Rnf227, Chd3, Cyb5d1, Naa38, Tmem88, ENSMUSG00000086591, Dnah2, Efnb3, Wrap53, Trp53, Atp1b2, Mir1934, Cd68, Senp3, Tnfsf13os, Tnfsfm13, Tnfsf12, Polr2a, Zbtb4, Fgf11, Tmem102, Nlgn2, Tmem256, Plscr3,
Kctd11, Acap1, Wscd1, Aipl1, Txndc17, 4933427D14Rik, Gm57849, Med31, 4930563E22Rik, Slc13a5, ENSMUSG00000086951, Smtnl2, Mybbp1a, Spns3, Cluh, Mettl16, Mir6926, Hic1, Mir132, Mir212, 1700016P03Rik, Ovca2, Rtn4rl1, Wdr81, Prpf8,
Rilp, Slc43a2, ENSMUSG00000109715, Pitpna, Inpp5k, Myo1c, Ywhae, Gm16075, Rflnb, Dbil5, Gemin4, Glod4, Mrm3, Timm22, Abr, ENSMUSG00000024205, Bhlha9, Gosr1, Cpd, Slc6a4, ENSMUSG00000087398, Nsrp1, Mir423, Ssh2, Coro6,
Ankrd13b, Git1, Taok1, ENSMUSG00000077442, Pipox, Sez6, Dhrs13, Dhrs13os, Traf4, Tlcd1, Mir7653, Rab34, Bltp2, Spag5, Aldoc, Unc119, Sarm1, Poldip2, Vma12, ENSMUSG00000085115, Ccnq, Lyrm9, Ksr1, ENSMUSG00000070354, Evi2a,
Gm25867, Rab11fip4os2, ENSMUSG00000084969, Mir193a, ENSMUSG00000086474, Suz12, Adap2, Rnf135, Cdk5r1, Myo1d, Tmem98, Gm11418, Lig3, Gm11423, Rffl, Rad51d, Nle1, Slfn5, Slfn10, AA465934, Pex12, Mmp28, Wfdc21, ENSMUSG00000081342, Hnf1b,
ENSMUSG00000085235, Ddx52, Dusp14, Tada2a, Acaca, Aatf, Lhx1, Lhx1os, Myo19, Pigw, ENSMUSG00000092644, Gm11440, Usp32, ENSMUSG00000088136, Bcas3, Tbx2, 2610027K06Rik, Brip1, Brip1os, Ints2, Rnft1, Tubd1, Rps6kb1, Cltc, Dhx40,
Dynll2, Gm15893, Trim25, Dgke, Mmd, Hlf, Cox11, Stxbp4, Tom1l1, Nme2, Spag9, B230206L02Rik, Wfikkn2, Luc7l3, Ankrd40, H1f9, Sgca, Samd14, Pdk2, Itga3, Dlx4, ENSMUSG00000084856, Gm9796, Phospho1, Gngt2,
ENSMUSG00000085578, 4833417C18Rik, Gm37179, Snf8, Hoxb13, ENSMUSG00000078706, Hoxb6, Gm11537, Cbx1, Nfe2l1, Gm11524, D030028A08Rik, Cdk5rap3, Prr15l, Pnpo, Sp2, Sp6, Gm11532, Scrn2, Mir7235, Tbkbp1, Npepps, Gm11592, Mrpl45, Gm11594,
ENSMUSG00000047988, Gm11611, Srcin1, ENSMUSG00000085586, ENSMUSG00000093004, Mllt6, Cisd3, Pcgf2, Psmb3, Cwc25, Lasp1, Rpl19, Fbxl20, Cdk12, Ppp1r1b, Tcap, Pnmt, Erbb2, ENSMUSG00000089223, Mien1, Gm12352, Zpbp2, Ormdl3, Lrrc3c, Psmd3,
ENSMUSG00000085955, Thra, Nr1d1, Msl1, Gm12359, Casc3, Rapgefl1, Rara, ENSMUSG00000064491, Gjd3, Top2a, Tns4, Hap1, Jup, Klhl10, Nt5c3b, Klhl11, Acly, Cnp, Rab5c, Kcnh4, Stat5b, Stat5a, Stat3, Cavin1,
Hsd17b1, Coasy, Mlx, Retreg3, Tubg1, ENSMUSG00000092762, Ezh1, Ramp2, Vps25, Becn1, Psme3, Gm11618, Mir6929, Vat1, Rnd2, Nbr1, Brca1, Ccdc200, Rdm1, ENSMUSG00000065767, ENSMUSG00000064702, ENSMUSG00000065251, Arl4d, Etv4, ENSMUSG00000085594,
Dusp3, Cfap97d1, Mpp2, Pyy, Tmem101, Lsm12, Hrob, Tmub2, Atxn7l3, Rundc3a, Grn, Fam171a2, Gpatch8, Fzd2, Meioc, Adam11, Gjc1, Fam187a, Fmnl1, Spata32, Arhgap27, Arhgap27os3, ENSMUSG00000085733, Plekhm1, Rprml,
Gm11642, Arf2, Crhr1, Kansl1, ENSMUSG00000082706, Itgb3, Gm11639, Mettl2, ENSMUSG00000081965, Tlk2, ENSMUSG00000099681, LOC115487808, Cyb561, Gm9910, Ace, Kcnh6, Map3k3, Limd2, ENSMUSG00000075480, Strada, Ftsj3, Psmc5, Smarcd2, Prr29, Ern1,
Polg2, Cep95, Ddx5, Gm11706, 1810010H24Rik, Nol11, Gm11712, Helz, Mir7223, Prkca, Cep112, Gm11670, Amz2, Slc16a6, Fam20a, Abca5, Sstr2, Mtnap1, Vcf1, Cdc42ep4, 4932435O22Rik, Rpl38, Kif19a, Cd300a, Rab37,
Grin2c, Fads6, Otop2, Otop3, Cdr2l, Mrpl58, Kctd2, Atp5pd, Slc16a5, ENSMUSG00000085651, Jpt1, Sumo2, Gga3, Mrps7, Slc25a19, Grb2, Tmem94, Tsen54, Caskin2, Llgl2, Myo15b, Smim5, Galk1, Unk, Unc13d,
Trim47, Trim65, Mrpl38, Evpl, Srp68, Exoc7, Foxj1, Rnf157, Qrich2, Gm11739, Prpsap1, Rpl36-ps1, Rhbdf2, Cygb, Prcd, Jmjd6, Mettl23, Mfsd11, Srsf2, Mgat5b, Gm11731, Snhg20, ENSMUSG00000088529, Mir6516, Septin9,
Gm11729, Gm11732, Gm34418, Gm11734, Tmc6, Tmc8, ENSMUSG00000087486, Syngr2, Gm20708, Afmid, Tk1, Birc5, ENSMUSG00000085434, Mir6933, Cyth1, Usp36, Timp2, Cant1, C1qtnf1, Engase, Cbx4, Mir6934, Gm11752, Ccdc40, Tbc1d16,
Gaa, Eif4a3, Card14, Sgsh, Slc26a11, Mir1932, Nptx1, Gm11762, Rptor, ENSMUSG00000088670, Chmp6, Gm11766, Mir338, Mir3065, Aatk, Slc38a10, ENSMUSG00000085636, Reno1, Bahcc1, ENSMUSG00000104657, Faap100, Oxld1, Ccdc137, Hgs, Arl16,
Mrpl12, Slc25a10, ENSMUSG00000086929, Mcrip1, P4hb, Alyref, Anapc11, Npb, Pcyt2, Sirt7, Mir6936, Mafg, Notum, Aspscr1, Cenpx, Lrrc45, Rac3, Cbr2, Gm11771, Gps1, Rfng, Fasn, Ccdc57, Slc16a3, Gm28192,
Sectm1b, Tex19.1, Ogfod3, Hexd, Wdr45b, Rab40b, Tbcd, Metrnl, Ptchd3, Gm15643, Gm9077, Rab10os, Asxl2, 1110002L01Rik, Dnmt3a, Dnmt3aos, Adcy3, Cenpo, Ptrhd1, Gm31938, Itsn2, Gm3625, Wdcp, Mfsd2b, Ubxn2a,
Gm23167, Gm48898, Hs1bp3, Slc7a15, Pum2, Sdc1, ENSMUSG00000096940, Ttc32, Osr1, Smc6, Gen1, Cyria, Mycn, Trib2, ENSMUSG00000097580, Lpin1, Ntsr2, Gm36495, Slc66a3, Odc1, Gm48290, ENSMUSG00000069755, 3110053B16Rik, Adam17, Gm49586,
Ywhaq, Gm4419, Gm19196, Taf1b, Grhl1, Klf11, Cys1, Rrm2, Mboat2, 2900060N12Rik, Kidins220, ENSMUSG00000113774, Cmpk2, Rnaseh1, Adi1, Sh3yl1, Acp1, Gm48117, Lamb1, Dld, Slc26a4, Bcap29, Dus4l, Cog5, Ccdc71l,
Nampt, Gm47948, Atxn7l1, F730043M19Rik, Hdac9, Snx13, Tspan13, Bzw2, Ankmy2, Crppa, ENSMUSG00000091007, Dgkb, Scin, Ifrd1, Gm7008, Mir1938, Gm7239, Pnpla8, Gm47096, Stxbp6, Nova1, G2e3, Coch, Strn3, Ap4s1,
Heatr5a, Dtd2, Nubpl, Gm47431, Arhgap5, ENSMUSG00000064663, 1700031P21Rik, Npas3, Egln3, Psma6, Nfkbia, Insm2, Ralgapa1, ENSMUSG00000046747, ENSMUSG00000092949, Gemin2, Gm22973, Trappc6b, Klhl28, Togaram1, Prpf39, Mis18bp1, Lrr1, Pole2, Gm47545,
Klhdc1, ENSMUSG00000099250, ENSMUSG00000105145, ENSMUSG00000105398, Arf6, ENSMUSG00000052673, 5830428M24Rik, L2hgdh, Dmac2l, Cdkl1, ENSMUSG00000020992, Atl1, Map4k5, Trim9, ENSMUSG00000112945, ENSMUSG00000112950, Timm9, 2700049A03Rik, Dact1, Gpr135, Jkamp, L3hypdh, Pcnx4, 4930447C04Rik, Six4,
Trmt5, Slc38a6, D830013O20Rik, Prkch, Gm8075, ENSMUSG00000087700, Snapc1, Ppp2r5e, Wdr89, ENSMUSG00000046580, Esr2, Zbtb1, Zbtb25, Hspa2, 4930426I24Rik, Plekhg3, Mir5135, AI463170, Max, Fut8, ENSMUSG00000112150, Gm24070, Atp6v1d, Eif2s1, Tmem229b,
Plekhh1, Arg2, Vti1b, Rad51b, Zfyve26, 9430078K24Rik, Gm5654, ENSMUSG00000112545, Gm47765, Gm47767, Actn1, Gm47766, Dcaf5, Exd2, Galnt16, ENSMUSG00000097801, Erh, Slc39a9, ENSMUSG00000044062, Plekhd1, Gm26796, Srsf5, ENSMUSG00000112880, Smoc1, Cox16,
S2bpcox16, Synj2bp, Gm17191, ENSMUSG00000091947, Gm16570, Ttc9, Pcnx1, Rgs6, Rbm25, Numb, Riox1, Gm26571, Acot2, Acot3, Gm40474, Pnma1, Fam161b, Coq6, Rnf113a2, Abcd4, Vrtn, Ltbp2, Ylpm1, Rps6kl1, Eif2b2,
Gm46369, Acyp1, Zc2hc1c, Nek9, Fos, Jdp2, Gm47863, ENSMUSG00000113249, Flvcr2, Ttll5, Erg28, Gpatch2l, Vash1, Irf2bpl, Cipc, Zdhhc22, ENSMUSG00000112943, Dio2, Gm26512, Tshr, Cep128, Gtf2a1, ENSMUSG00000086689, Sel1l, Flrt2,
Galc, Gm47439, Kcnk10, Spata7, Ptpn21, Zc3h14, Eml5, ENSMUSG00000093419, 3300002A11Rik, Gm47139, Foxn3, Gm26839, 1700064M15Rik, Efcab11, Tdp1, Gm48147, Psmc1, Calm1, Gm49703, Rps6ka5, Dglucy, Gpr68, ENSMUSG00000097160, Mir1190, Tc2n,
Fbln5, Trip11, ENSMUSG00000093579, Rin3, Lgmn, Golga5, Chga, Mir1936, Itpk1, Lyset, Moap1, Gm28051, Ubr7, Gm20604, Gon7, Btbd7, Prima1, Gm45777, Ddx24, Serpina11, Gm28577, Gsc, ENSMUSG00000114826, Dicer1, Syne3,
Gm47648, Gm47650, ENSMUSG00000088789, Mir3069, Bdkrb2, Vrk1, Gm32635, Bcl11b, Ccdc85c, Hhipl1, ENSMUSG00000097847, Eml1, ENSMUSG00000112971, Yy1, Gm34220, Gm47980, Begain, Ppp2r5c, Gm19605, Dync1h1, Gm35558, Gm17111, Hsp90aa1, Wdr20, Gm26912,
Zfp839, Gm48630, Traf3, Cdc42bpb, Lbhd2, Exoc3l4, Tnfaip2, Gm266, Eif5, Mark3, 2810029C07Rik, Ckb, Coa8, Bag5, Gm15995, Gm15996, Klc1, Zfyve21, Xrcc3, Ppp1r13b, 5033406O09Rik, Atp5mj, Kif26a, E330035G20Rik, B020018J22Rik,
Tmem179, Adss1, Akt1, Zbtb42, ENSMUSG00000103898, Mir6940, Clba1, Nudt14, Brf1, 9230104M06Rik, Pacs2, ENSMUSG00000104729, Tedc1, Vipr2, Dync2i1, Cdca7l, Sp8, ENSMUSG00000096107, Gm48530, 2810429I04Rik, Gdi2, Tasor2, Asb13, Calml3, Pitrm1,
Pfkp, Wdr37, Gm48374, Larp4b, Zmynd11, Ryr2, Gm47323, Actn2, Heatr1, ENSMUSG00000113931, Lgals8, Edaradd, Ero1b, Gpr137b-ps, Gm48682, Lyst, B3galnt2, B230303A05Rik, Mplkip, Sugct, Yae1d1, Gm48778, Gm26172, Trim27, Zfp184,
Gm11280, Prss16, Gm11292, Zfp322a, Abt1, H4c8, Gm11335, H2ac10, ENSMUSG00000105109, H4c6, H4c4, H1f4, H4c3, Hfe, Gm11338, H3c3, H2bc3, H2ac5-ps, ENSMUSG00000106595, Ripor2, Gmnn, Acot13, Tdp2, D130043K22Rik, Mrs2,
E2f3, Mboat1, Exoc2, ENSMUSG00000056257, ENSMUSG00000085620, A530084C06Rik, Foxf2, 1700018A04Rik, ENSMUSG00000098266, Foxc1, Gmds, ENSMUSG00000113965, Wrnip1, Serpinb1a, Ripk1, Serpinb6a, Psmg4, Pxdc1, Gm15908, Prpf4b, ENSMUSG00000113170, Fam217a, Eci3, Gm40910, Fars2,
Lyrm4, ENSMUSG00000114708, Gm29458, ENSMUSG00000100022, Ssr1, Riok1, Cage1, Dsp, ENSMUSG00000103789, ENSMUSG00000114525, Gm47994, Slc35b3, ENSMUSG00000096932, Gm47061, Pak1ip1, A730081D07Rik, Gcm2, Sycp2l, Elovl2, Smim13, Nedd9, Tmem170b, Hivep1, Edn1, Phactr1,
Tbc1d7, Gfod1, Nol7, Ranbp9, Rnf182, Jarid2, Mylip, Gmpr, Rbm24, Gm47523, Fam8a1, E030046B03Rik, Gm5790, Dek, ENSMUSG00000114681, Rnf144b, Gm48581, ENSMUSG00000097375, Ptpdc1, Fam120a, Wnk2, Ninj1, Card19, Fgd3, Bicd2,
Cenpp, Nol8, Iars1, Nxnl2, Secisbp2, Sema4d, Gadd45g, Gm37872, Syk, Sptlc1, ENSMUSG00000025867, Thoc3, Arl10, ENSMUSG00000080454, Higd2a, Nop16, Cltb, Faf2, Unc5a, Uimc1, Zfp346, Prelid1, Rab24, Mxd3, Rgs14,
Grk6, Prr7, Mir6944, Dbn1, Fam193b, Pcbd2, Pitx1, Macroh2a1, Gm25148, Neurog1, Cxcl14, Tgfbi, Smad5, ENSMUSG00000098328, ENSMUSG00000098614, ENSMUSG00000098732, Spock1, Hnrnpa0, 1700066J03Rik, Idnk, Gm48295, Ubqln1, ENSMUSG00000077428, ENSMUSG00000114234, Naa35,
Golm1, Gm46419, Gas1, Gm48488, ENSMUSG00000113637, Gm47585, Gm47602, Fancc, Ercc6l2, Slc35d2, Zfp367, Gm47513, Habp4, Cdc14b, 1810034E14Rik, Prxl2c, Ctsl, Cdk20, ENSMUSG00000113696, ENSMUSG00000110393, Zfp712, ENSMUSG00000114516, Zfp748, 9430065F17Rik, Fastkd3,
Mtrr, Srd5a1, Nsun2, Ube2ql1, Med10, Gm26018, Gm36529, Ndufs6, Mrpl36, Clptm1l, Tert, Nkd2, Trip13, Brd9, Tppp, Gm15912, Cep72, Pdcd6, Sdha, Ccdc127, Gm24163, Rhobtb3, Mctp1, Arb2a, Nr2f1

Transcription factor: Tbx5 (T-box 5)
